Organism: Mus musculus
Source: Alliance of Genome Resources curated wild-type expression (part 2 of 3)
Aspect: anatomical structure

Genes expressed here, continued:
- L1cam: (TS22, RNA in situ) PMID:14681479
- Zfp54: (TS23, RNA in situ)
- Rnf220: (TS23, RNA in situ)
- Meox2: (TS23, RNA in situ)
- Zfp830: (TS23, RNA in situ)
- Tal2: (TS23, RNA in situ)
- Slc34a1: (TS26, RNA in situ) PMID:32179912
- Ocln: (TS22, RNA in situ) PMID:14681479
- Eva1c: (TS22, RNA in situ) PMID:14681479
- Efr3a: (TS21, RNA in situ)
- Kmt2c: (TS23, RNA in situ)
- Grik5: (TS23, RNA in situ)
- Hivep2: (TS23, RNA in situ)
- Gsta4 (glutathione S-transferase, alpha 4): (TS26, RNA in situ); (TS22, RNA in situ) PMID:14681479
- Smad5: (TS23, RNA in situ) PMID:14656760
- Map2k2: (TS22, RNA in situ) PMID:14681479
- Neurod1: (TS23, RNA in situ)
- Col8a2: (TS21, RNA in situ)
- Hmgxb3: (TS23, RNA in situ)
- Ldb2: (TS23, RNA in situ)
- Igf1: (TS21, RNA in situ); (TS23, RNA in situ)
- Rock2: (TS23, RNA in situ)
- Zfp438: (TS23, RNA in situ)
- Col25a1: (TS26, RNA in situ) PMID:32179912
- Arnt2: (TS23, RNA in situ)
- Zfp2: (TS23, RNA in situ)
- Thy1: (TS23, RNA in situ) PMID:21267068
- Dad1: (TS23, RNA in situ)
- Aqp1: (TS28, immunohistochemistry); (TS23, immunohistochemistry)
- Zic4: (TS23, RNA in situ)
- Akap10: (TS23, RNA in situ)
- Myh11: (TS27, RNA in situ); (TS23, RNA in situ); 2 more
- Cdh16: (TS20, RNA in situ) PMID:10473139; (TS22, RNA in situ) PMID:10473139; 4 more
- Cse1l: (TS23, RNA in situ)
- Lpar1: (TS23, RNA in situ)
- Cd24a: (TS23, RNA in situ)
- Mboat1: (TS22, RNA in situ) PMID:14681479
- Etv1: (TS25, RNA in situ) PMID:9285689
- Eno3: (TS22, RNA in situ) PMID:14681479
- Lmo1: (TS23, RNA in situ)
- Nfkbia: (TS23, RNA in situ)
- Ptgs1: (TS22, RNA in situ) PMID:14681479
- Elf1: (TS22, RNA in situ) PMID:14681479; (TS23, RNA in situ)
- Klhl12: (TS23, RNA in situ)
- Aatf: (TS23, RNA in situ)
- Tbx10: (TS23, RNA in situ)
- Zfp334: (TS23, RNA in situ)
- Btbd7: (TS23, RNA in situ)
- Tle1: (TS22, RNA in situ) PMID:14681479
- Tmod3: (TS22, RNA in situ) PMID:14681479
- Kmt2a: (TS23, RNA in situ)
- Cpb2: (TS22, RNA in situ) PMID:14681479
- Lyl1 (lymphoblastomic leukemia 1): (TS23, RNA in situ)
- Rbbp5: (TS23, RNA in situ)
- Rnf139: (TS23, RNA in situ)
- Kctd5: (TS23, RNA in situ)
- Zbtb21: (TS23, RNA in situ)
- Rnf14: (TS23, RNA in situ)
- S100g: (TS26, RNA in situ) PMID:32179912
- Acad9: (TS22, RNA in situ) PMID:14681479
- Mybl2: (TS23, RNA in situ)
- Zfp97: (TS23, RNA in situ)
- Os9: (TS22, RNA in situ) PMID:14681479
- Rassf2: (TS23, RNA in situ)
- Cdkn2c: (TS22, RNA in situ) PMID:14681479
- Col3a1: (TS23, RNA in situ); (TS21, RNA in situ)
- Kdelr1: (TS23, RNA in situ)
- Trim25 (tripartite motif-containing 25): (TS22, RNA in situ) PMID:14681479; (TS23, RNA in situ)
- Stra6: (TS24, RNA in situ) PMID:9203140
- Zfp251: (TS23, RNA in situ)
- Mafk: (TS23, RNA in situ)
- Npy (neuropeptide Y): (TS21, RNA in situ)
- Hinfp: (TS23, RNA in situ)
- Ets1: (TS22, RNA in situ) PMID:14681479
- Prnp: (TS23, RNA in situ)
- Slc25a5: (TS26, RNA in situ)
- Tcf12 (transcription factor 12): (TS22, RNA in situ) PMID:14681479; (TS23, RNA in situ)
- Acvr2b: (TS20, RNA in situ) PMID:12729564; (TS22, RNA in situ) PMID:12729564
- Macrod2: (TS21, RNA in situ)
- Cd2ap: (TS21, RNA in situ); (TS26, RNA in situ)
- Tnfrsf21: (TS23, RNA in situ) PMID:21267068
- Pgr: (TS23, RNA in situ)
- Glul: (TS22, RNA in situ) PMID:14681479
- Idh1: (TS22, RNA in situ) PMID:14681479
- Syne2: (TS22, RNA in situ) PMID:14681479
- Ahrr: (TS23, RNA in situ)
- Pde3b: (TS22, RNA in situ) PMID:14681479
- Pgrmc1: (TS23, RNA in situ)
- Hes3: (TS26, RNA in situ) PMID:35103284; (TS22, RNA in situ) PMID:35103284; 3 more
- Nr1i2: (TS23, RNA in situ)
- Hmgn3: (TS23, RNA in situ)
- Apobec3: (TS22, RNA in situ) PMID:14681479
- Tacstd2: (TS23, RNA in situ) PMID:21267068
- Lix1: (TS22, RNA in situ) PMID:14681479; (TS23, RNA in situ)
- Limk1: (TS23, RNA in situ)
- Akt1: (TS23, RNA in situ)
- Klf11: (TS23, RNA in situ)
- Kitl (kit ligand): (TS22, RNA in situ) PMID:14681479
- Zmat5: (TS23, RNA in situ)
- Map1lc3b (microtubule-associated protein 1 light chain 3 beta): (TS25, immunohistochemistry) PMID:36004645
- Tpi1: (TS22, RNA in situ) PMID:14681479; (TS26, RNA in situ)
- Ide: (TS22, RNA in situ) PMID:14681479
- Nr1d1: (TS23, RNA in situ)
- Zfp719: (TS23, RNA in situ)
- Kif11: (TS22, RNA in situ) PMID:14681479
- Hopx: (TS23, RNA in situ)
- Slc22a2: (TS28, northern) PMID:10051314
- Trim9: (TS22, RNA in situ) PMID:17953485; (TS22, RNA in situ) PMID:14681479
- Tnfrsf12a: (TS24, western) PMID:36004645; (TS25, western) PMID:36004645; 2 more
- Trim26: (TS23, RNA in situ)
- Enpep: (TS21, RNA in situ)
- Daxx: (TS23, RNA in situ)
- Tmeff1: (TS22, RNA in situ) PMID:14681479
- Foxb1: (TS23, RNA in situ)
- Rfx7: (TS22, RNA in situ) PMID:14681479
- Hivep3: (TS23, RNA in situ)
- Ppt1: (TS22, RNA in situ) PMID:14681479
- Elob: (TS21, RNA in situ)
- Adipor1: (TS23, RNA in situ)
- Igf2: (TS22, RNA in situ) PMID:14681479
- Trim34a: (TS23, RNA in situ)
- Ncam1: (TS23, RNA in situ) PMID:21267068
- Grhl2: (TS24, RNA in situ) PMID:16831572; (TS23, RNA in situ); 1 more
- Ly6d: (TS26, RNA in situ) PMID:32179912
- Gdi2: (TS22, RNA in situ) PMID:14681479
- Neurod6: (TS23, RNA in situ)
- Rnf141: (TS23, RNA in situ)
- Zdhhc13: (TS23, RNA in situ)
- Zfp454: (TS23, RNA in situ)
- Pmel: (TS22, RNA in situ) PMID:14681479
- Zfp612: (TS23, RNA in situ)
- Fgfr2: (TS22, RNA in situ) PMID:7655084; (TS22, RNA in situ) PMID:14681479; 1 more
- Npas3: (TS23, RNA in situ)
- Gcm2: (TS23, RNA in situ)
- Mgll: (TS22, RNA in situ) PMID:14681479
- Ap2m1: (TS22, RNA in situ) PMID:14681479
- Mnx1: (TS23, RNA in situ)
- Rhox5: (TS23, RNA in situ)
- Igbp1b (immunoglobulin (CD79A) binding protein 1b): (TS23, RNA in situ)
- Ckmt1: (TS22, RNA in situ) PMID:14681479
- Bmpr1a: (TS23, RNA in situ)
- Top3a: (TS23, RNA in situ)
- Negr1: (TS22, RNA in situ) PMID:14681479
- Zfp382: (TS23, RNA in situ)
- Phox2a: (TS23, RNA in situ)
- Ak4 (adenylate kinase 4): (TS22, RNA in situ) PMID:14681479
- Igbp1: (TS23, RNA in situ)
- Pms1: (TS23, RNA in situ)
- Prim2: (TS22, RNA in situ) PMID:14681479
- Lpxn: (TS23, RNA in situ)
- Sppl2a (signal peptide peptidase like 2A): (TS23, RNA in situ)
- Ldha: (TS22, RNA in situ) PMID:14681479; (TS26, RNA in situ)
- Kcnk1: (TS26, RNA in situ)
- Rlf: (TS23, RNA in situ)
- Med23: (TS23, RNA in situ)
- Per1: (TS23, RNA in situ)
- Myo5b: (TS23, RNA in situ)
- Zfhx4: (TS23, RNA in situ)
- Cxxc4: (TS21, RNA in situ)
- Zfp62: (TS23, RNA in situ)
- Zfp14: (TS23, RNA in situ)
- Zbtb24: (TS23, RNA in situ)
- Msx3 (msh homeobox 3): (TS23, RNA in situ)
- Abcd1: (TS23, RNA in situ)
- Dlx6: (TS23, RNA in situ)
- Nr2f6: (TS22, RNA in situ) PMID:14681479
- S100a10 (S100 calcium binding protein A10 (calpactin)): (TS22, RNA in situ) PMID:14681479
- Cbfa2t2: (TS23, RNA in situ)
- Vim: (TS22, RNA in situ) PMID:14681479
- Irf9: (TS23, RNA in situ)
- Mbd1: (TS23, RNA in situ)
- Zfp7 (zinc finger protein 7): (TS26, RNA in situ)
- Emilin1: (TS21, RNA in situ); (TS23, RNA in situ)
- Brca1: (TS23, RNA in situ)
- Ap2b1 (adaptor-related protein complex 2, beta 1 subunit): (TS22, RNA in situ) PMID:14681479
- Nkx2-2 (NK2 homeobox 2): (TS23, RNA in situ)
- Smarcal1: (TS23, RNA in situ)
- Mid1: (TS23, RNA in situ)
- Zranb2: (TS23, RNA in situ)
- Tfcp2: (TS23, RNA in situ)
- Pole3: (TS23, RNA in situ)
- Pknox2 (Pbx/knotted 1 homeobox 2): (TS23, RNA in situ); (TS20, immunohistochemistry) PMID:12412021
- Ska1: (TS21, RNA in situ)
- Zfp950: (TS23, RNA in situ)
- Zbtb14: (TS23, RNA in situ)
- Brpf1: (TS23, RNA in situ)
- Zfp324: (TS23, RNA in situ)
- Fgd5: (TS23, RNA in situ)
- Arrb1: (TS23, RNA in situ)
- Ilk: (TS21, immunohistochemistry) PMID:15831470
- Slc38a10: (TS22, RNA in situ) PMID:14681479
- Ccnl2: (TS22, RNA in situ) PMID:14681479
- Lgals1: (TS23, RNA in situ); (TS21, RNA in situ)
- Rybp: (TS23, RNA in situ)
- Zfp93: (TS23, RNA in situ)
- Six2: (TS26, RNA in situ) PMID:32179912
- Taf11: (TS23, RNA in situ)
- Zbtb20: (TS23, RNA in situ)
- Foxi2: (TS23, RNA in situ)
- Zkscan2 (zinc finger with KRAB and SCAN domains 2): (TS23, RNA in situ)
- Polr2m: (TS23, RNA in situ)
- Hoxb5: (TS23, RNA in situ)
- Eral1: (TS23, RNA in situ)
- Slc22a6: (TS26, RNA in situ) PMID:32179912
- Tpm2: (TS23, RNA in situ)
- Map2k1 (mitogen-activated protein kinase kinase 1): (TS22, RNA in situ) PMID:14681479
- Synpo: (TS21, RNA in situ)
- Ezr: (TS22, RNA in situ) PMID:14681479
- Neurod2 (neurogenic differentiation 2): (TS23, RNA in situ)
- Rhox4b: (TS23, RNA in situ)
- Gdf6 (growth differentiation factor 6): (TS26, RNA in situ) PMID:32737436; (TS22, RNA in situ) PMID:32737436; 1 more
- Riok2: (TS20, RNA in situ)
- Smpd2: (TS22, RNA in situ) PMID:14681479
- Myct1: (TS23, RNA in situ)
- Zfp113: (TS23, RNA in situ)
- Lrrc3: (TS22, RNA in situ) PMID:14681479
- Ankfy1: (TS23, RNA in situ)
- Cep83: (TS21, RNA in situ)
- Mgp: (TS22, RNA in situ) PMID:14681479; (TS23, RNA in situ)
- Klf4: (TS23, RNA in situ)
- Prkce: (TS23, RNA in situ)
- Trim11: (TS23, RNA in situ)
- Mefv: (TS23, RNA in situ)
- Zfp27: (TS23, RNA in situ)
- Zfp862-ps (zinc finger protein 862, pseudogene): (TS23, RNA in situ)
- Myc: (TS23, RNA in situ)
- Calca (calcitonin/calcitonin-related polypeptide, alpha): (TS28, immunohistochemistry) PMID:16142452
- Cdk4: (TS22, RNA in situ) PMID:14681479
- Hoxd10: (TS26, RNA in situ) PMID:9733096; (TS23, RNA in situ) PMID:21267068
- Slc22a17: (TS22, RNA in situ) PMID:14681479
- Ikzf2: (TS23, RNA in situ)
- Gli3: (TS23, RNA in situ)
- Cited2: (TS22, RNA in situ) PMID:14681479
- Tmem68: (TS23, RNA in situ)
- Ciao1: (TS23, RNA in situ)
- Npas4: (TS23, RNA in situ)
- Sin3a: (TS23, RNA in situ)
- Pepd: (TS20, RNA in situ)
- Tgfbr2: (TS23, RNA in situ)
- Nr6a1: (TS23, RNA in situ)
- Dmgdh: (TS23, RNA in situ)
- Gapdh: (TS22, RNA in situ) PMID:14681479
- Pkd1: (TS25, RNA in situ) PMID:10213389; (TS28, knock-in reporter) PMID:11593033; 1 more
- Rela (Rela proto-oncogene, NFKB subunit): (TS23, RNA in situ)
- Id1: (TS23, RNA in situ); (TS21, RNA in situ)
- Psmd14: (TS23, RNA in situ)
- Fzd6: (TS22, RNA in situ) PMID:14681479
- Zfp37: (TS23, RNA in situ)
- Trim59: (TS23, RNA in situ)
- Trp53: (TS21, RNA in situ) PMID:21420949; (TS20, RNA in situ) PMID:21420949
- Ostf1: (TS27, knock-in reporter) PMID:28936620; (TS28, knock-in reporter) PMID:28936620
- Ikzf1: (TS23, RNA in situ)
- Rnf130 (ring finger protein 130): (TS23, RNA in situ)
- Fos: (TS23, RNA in situ)
- Adam12: (TS21, RNA in situ)
- Barhl1: (TS23, RNA in situ)
- Zcchc14 (zinc finger, CCHC domain containing 14): (TS23, RNA in situ)
- Myh6: (TS26, RNA in situ) PMID:32179912
- Zfp746: (TS23, RNA in situ)
- A630001G21Rik: (TS23, RNA in situ)
- Oxnad1: (TS23, RNA in situ)
- Gata3: (TS23, RNA in situ); (TS22, RNA in situ) PMID:14681479
- Pparg: (TS22, RNA in situ) PMID:14681479; (TS23, RNA in situ)
- E330011O21Rik: (TS23, RNA in situ)
- Dtna: (TS23, RNA in situ); (TS20, immunohistochemistry) PMID:15261837
- St6gal1: (TS22, RNA in situ) PMID:14681479
- Sostdc1: (TS26, RNA in situ) PMID:32179912
- Dnm3os: (TS23, RNA in situ)
- Mbnl1: (TS23, RNA in situ)
- Stat1: (TS23, RNA in situ)
- Pax5: (TS23, RNA in situ)
- Lmcd1: (TS21, RNA in situ)
- Eed: (TS23, RNA in situ)
- Rnf145: (TS23, RNA in situ)
- Ndrg3: (TS23, RNA in situ)
- Ttr: (TS26, RNA in situ); (TS21, RNA in situ)
- Piwil2: (TS23, RNA in situ)
- Parm1: (TS23, RNA in situ) PMID:21267068
- Zfp653: (TS23, RNA in situ)
- Dlst: (TS22, RNA in situ) PMID:14681479
- Nfkb2: (TS23, RNA in situ)
- Zbtb49: (TS23, RNA in situ)
- Sulf1: (TS22, RNA in situ) PMID:20503373
- Bhlhe23: (TS23, RNA in situ)
- Prox2: (TS23, RNA in situ)
- Gys1: (TS22, RNA in situ) PMID:14681479
- Fam114a2: (TS22, RNA in situ) PMID:14681479
- Mtmr7: (TS23, RNA in situ)
- Tfap4: (TS23, RNA in situ)
- Jdp2: (TS23, RNA in situ)
- Zfp106: (TS23, RNA in situ)
- Foxj1: (TS23, RNA in situ)
- Abracl: (TS22, RNA in situ) PMID:14681479
- Tbx1 (T-box 1): (TS23, RNA in situ)
- Ar: (TS23, RNA in situ); (TS25, immunohistochemistry) PMID:11735006
- Meox1: (TS23, RNA in situ)
- Tshz3: (TS21, RNA in situ); (TS23, RNA in situ)
- Zkscan14: (TS23, RNA in situ)
- Nab2: (TS23, RNA in situ)
- Slit2: (TS22, RNA in situ) PMID:14681479
- Ctnnb1: (TS22, RNA in situ) PMID:14681479; (TS28, RNA in situ)
- Zfp697: (TS23, RNA in situ)
- Trim14: (TS23, RNA in situ)
- Cnr1: (TS23, RNA in situ)
- Ywhah: (TS22, RNA in situ) PMID:14681479
- Thbs3: (TS23, RNA in situ)
- Pgf: (TS23, RNA in situ)
- Pdlim3: (TS23, RNA in situ)
- Tcf21: (TS23, RNA in situ); (TS23, RNA in situ) PMID:21267068
- Sp4: (TS23, RNA in situ)
- Lef1: (TS22, RNA in situ) PMID:14681479
- Poldip2: (TS20, RNA in situ)
- Zfp92: (TS23, RNA in situ)
- Ggnbp2: (TS23, RNA in situ)
- Cltrn: (TS26, RNA in situ) PMID:32179912
- Ing1: (TS23, RNA in situ)
- Pde5a (phosphodiesterase 5A, cGMP-specific): (TS22, RNA in situ) PMID:14681479
- Pbx4: (TS23, RNA in situ)
- Efna1: (TS22, RNA in situ) PMID:14681479
- Prxl2a: (TS23, RNA in situ) PMID:21267068
- Creg1: (TS23, RNA in situ)
- Trp53bp2: (TS22, RNA in situ) PMID:14681479
- C1qbp: (TS23, RNA in situ)
- Foxa2 (forkhead box A2): (TS23, RNA in situ)
- Nfix: (TS23, RNA in situ)
- Slco4c1: (TS23, RNA in situ)
- Gdnf: (TS26, RNA in situ) PMID:32179912
- Slc19a1: (TS22, RNA in situ) PMID:14681479
- Cds1: (TS22, RNA in situ) PMID:14681479
- Phf1 (PHD finger protein 1): (TS23, RNA in situ)
- Cad (carbamoyl-phosphate synthetase 2, aspartate transcarbamylase, and dihydroorotase): (TS22, RNA in situ) PMID:14681479
- Gcnt1 (glucosaminyl (N-acetyl) transferase 1, core 2): (TS26, RNA in situ) PMID:32179912
- Lmo4: (TS23, RNA in situ)
- Git2: (TS23, RNA in situ)
- Pole4: (TS23, RNA in situ)
- Prmt2: (TS22, RNA in situ) PMID:14681479
- Bhlha9: (TS23, RNA in situ)
- Pex5: (TS23, RNA in situ)
- Myog: (TS23, RNA in situ)
- Zpr1: (TS23, RNA in situ)
- Plcb3: (TS22, RNA in situ) PMID:14681479
- Hook3: (TS23, RNA in situ)
- Trim37: (TS23, RNA in situ)
- Tomm70a: (TS22, RNA in situ) PMID:14681479
- Patz1: (TS23, RNA in situ)
- Nbr1: (TS23, RNA in situ)
- Dmbx1: (TS23, RNA in situ)
- Map3k12: (TS23, RNA in situ)
- Tut1: (TS23, RNA in situ)
- Gan: (TS22, RNA in situ) PMID:14681479
- Ntan1: (TS22, RNA in situ) PMID:14681479
- Svop: (TS22, RNA in situ) PMID:14681479
- E2f6: (TS23, RNA in situ)
- Slc16a1: (TS22, RNA in situ) PMID:14681479
- Ing2: (TS23, RNA in situ)
- Gtf3a: (TS23, RNA in situ)
- Mrps17: (TS23, RNA in situ)
- Dhcr7: (TS23, RNA in situ)
- Zfyve9: (TS23, RNA in situ)
- Zfp780b: (TS23, RNA in situ)
- Elavl1: (TS23, RNA in situ)
- Dzip1 (DAZ interacting protein 1): (TS20, RNA in situ)
- Trim60: (TS23, RNA in situ)
- Cyp2d26: (TS26, RNA in situ) PMID:32179912
- Foxj2: (TS23, RNA in situ)
- Sox5: (TS23, RNA in situ)
- Ablim1: (TS23, RNA in situ)
- Mylk: (TS23, RNA in situ) PMID:11121372
- Pdlim5: (TS23, RNA in situ)
- Hes7: (TS24, RNA in situ) PMID:35103284; (TS23, RNA in situ); 2 more
- Zeb1: (TS23, RNA in situ)
- Trip12: (TS23, RNA in situ)
- Cgref1: (TS23, RNA in situ)
- Plekha1: (TS26, RNA in situ)
- Ahctf1: (TS23, RNA in situ)
- Mdh2: (TS22, RNA in situ) PMID:14681479
- Cavin1: (TS23, RNA in situ)
- Jrk: (TS23, RNA in situ)
- Nrf1 (nuclear respiratory factor 1): (TS23, RNA in situ)
- Npr3: (TS23, RNA in situ)
- Zfp777: (TS23, RNA in situ)
- Smurf1: (TS23, RNA in situ)
- Ddx21: (TS20, RNA in situ)
- Pde8b: (TS22, RNA in situ) PMID:14681479
- Pias2: (TS23, RNA in situ)
- Rnf11: (TS23, RNA in situ)
- Syt11: (TS22, RNA in situ) PMID:14681479
- Syt1: (TS22, RNA in situ) PMID:14681479; (TS23, RNA in situ) PMID:21267068
- Fgf20: (TS23, RNA in situ)
- Zfp52: (TS23, RNA in situ)
- Pgam2: (TS22, RNA in situ) PMID:14681479
- Srebf1: (TS22, RNA in situ) PMID:14681479; (TS23, RNA in situ)
- Zfp239: (TS23, RNA in situ)
- Tcea3: (TS23, RNA in situ)
- Exoc2: (TS23, RNA in situ)
- Zbtb40: (TS23, RNA in situ)
- Cdk1: (TS22, RNA in situ) PMID:14681479
- Zfp87: (TS23, RNA in situ)
- Ccdc91: (TS20, RNA in situ)
- Abtb3: (TS23, RNA in situ)
- Nobox: (TS23, RNA in situ)
- Rbm4: (TS23, RNA in situ)
- Zfp868: (TS23, RNA in situ)
- Scnn1g: (TS26, RNA in situ)
- Wfdc2: (TS20, RNA in situ)
- Tgm5: (TS21, RNA in situ); (TS23, RNA in situ)
- Snapc2: (TS23, RNA in situ)
- Bacc1: (TS21, RNA in situ)
- Lrp2: (TS26, RNA in situ) PMID:32179912; (TS23, immunohistochemistry)
- Rfx4 (regulatory factor X, 4 (influences HLA class II expression)): (TS23, RNA in situ)
- Igdcc3 (immunoglobulin superfamily, DCC subclass, member 3): (TS21, RNA in situ)
- Rpsa: (TS23, RNA in situ)
- Kbtbd3: (TS23, RNA in situ)
- Mrps23: (TS21, RNA in situ)
- Carhsp1: (TS20, RNA in situ)
- Enpp2: (TS22, RNA in situ) PMID:14681479
- Nipsnap3b: (TS20, RNA in situ)
- Ntn4: (TS22, RNA in situ) PMID:10940631
- Emx2: (TS21, RNA in situ) PMID:9165114; (TS20, RNA in situ) PMID:9165114
- Sema3b: (TS23, RNA in situ)
- Greb1l: (TS23, RT-PCR) PMID:29100090
- Foxp3: (TS23, RNA in situ)
- Zfp185: (TS23, RNA in situ)
- Sp6 (trans-acting transcription factor 6): (TS23, RNA in situ)
- Atf2: (TS23, RNA in situ)
- Zfp747: (TS23, RNA in situ)
- Trpm5: (TS23, RNA in situ)
- Adar: (TS22, RNA in situ) PMID:14681479
- Dtx3: (TS23, RNA in situ)
- Odc1: (TS22, RNA in situ) PMID:14681479
- Cldn8 (claudin 8): (TS23, RNA in situ); (TS22, RNA in situ) PMID:14681479; 1 more
- Kdm4c: (TS23, RNA in situ)
- Mesp2: (TS23, RNA in situ)
- Pou3f4: (TS23, RNA in situ)
- Prdm4: (TS23, RNA in situ)
- Wnt7b: (TS20, RNA in situ) PMID:17452023; (TS20, RNA in situ); 4 more
- Ndufs1: (TS22, RNA in situ) PMID:14681479
- Ogt: (TS22, RNA in situ) PMID:14681479
- Zfp526: (TS23, RNA in situ)
- Notch3: (TS24, immunohistochemistry) PMID:35103284; (TS22, RNA in situ) PMID:14681479
- Muc17: (TS23, RNA in situ)
- Nr2f1os: (TS21, RNA in situ)
- Pou3f3: (TS22, RNA in situ) PMID:14681479
- Tecr: (TS22, RNA in situ) PMID:14681479
- Zfp354b: (TS23, RNA in situ)
- Msx1: (TS23, RNA in situ)
- Bcl11b: (TS23, RNA in situ)
- Nanog: (TS23, RNA in situ)
- Gm2a: (TS26, RNA in situ)
- Crem: (TS23, RNA in situ)
- Zdhhc6: (TS23, RNA in situ)
- Phlda1: (TS23, RNA in situ) PMID:21267068
- Zfp110: (TS23, RNA in situ)
- Med14: (TS23, RNA in situ)
- Fzd7: (TS22, RNA in situ) PMID:14681479
- Nfx1: (TS23, RNA in situ)
- Otx2: (TS23, RNA in situ)
- Zmym3 (zinc finger, MYM-type 3): (TS23, RNA in situ)
- Cyp4f13: (TS22, RNA in situ) PMID:14681479
- Ubp1: (TS23, RNA in situ)
- Ssr1: (TS23, RNA in situ)
- Atxn1: (TS23, RNA in situ)
- Trim30a: (TS23, RNA in situ)
- Mir205: (TS26, knock-in reporter) PMID:24116130; (TS22, knock-in reporter) PMID:24116130
- Phf14: (TS23, RNA in situ)
- Zscan12: (TS23, RNA in situ)
- Creb3l2: (TS23, RNA in situ)
- Rnf167: (TS23, RNA in situ)
- Zbtb44: (TS23, RNA in situ)
- Esx1: (TS23, RNA in situ)
- Zfp28: (TS23, RNA in situ)
- Fhl5: (TS23, RNA in situ)
- Akr1b1: (TS22, RNA in situ) PMID:14681479
- Ltn1: (TS23, RNA in situ)
- Zfp384 (zinc finger protein 384): (TS23, RNA in situ)
- Thap3: (TS23, RNA in situ)
- Nfic: (TS23, RNA in situ)
- Sort1: (TS26, RNA in situ)
- Chrnb2: (TS23, RNA in situ)
- Zim3: (TS23, RNA in situ)
- Rbm22: (TS23, RNA in situ)
- Lifr: (TS26, RNA in situ) PMID:32179912
- Arsa: (TS23, RNA in situ)
- Clock: (TS23, RNA in situ)
- Foxp4: (TS23, RNA in situ)
- Wnt6: (TS22, RNA in situ) PMID:14681479
- Mynn: (TS20, RNA in situ)
- Ace2: (TS21, RNA in situ); (TS22, immunohistochemistry) PMID:22289845; 1 more
- Atp5pf: (TS22, RNA in situ) PMID:14681479
- Klhl5: (TS23, RNA in situ)
- Stc1: (TS26, immunohistochemistry) PMID:11146507; (TS25, RNA in situ) PMID:11146507; 3 more
- Pkm: (TS22, RNA in situ) PMID:14681479
- E2f3: (TS23, RNA in situ)
- Klf10: (TS23, RNA in situ)
- Zdhhc3: (TS23, RNA in situ)
- Stab2: (TS23, RNA in situ)
- Tpbg (trophoblast glycoprotein): (TS23, RNA in situ) PMID:21267068
- Adamts5 (ADAM metallopeptidase with thrombospondin type 1 motif 5): (TS23, RNA in situ)
- Mgst1: (TS26, RNA in situ)
- Zfp462: (TS23, RNA in situ)
- Btn1a1: (TS23, RNA in situ)
- Cacna2d2: (TS23, RNA in situ)
- Ackr3: (TS21, RNA in situ)
- Zfp3: (TS23, RNA in situ)
- Rnf32 (ring finger protein 32): (TS23, RNA in situ)
- Rnf115: (TS23, RNA in situ)
- Sh3bgrl: (TS20, RNA in situ)
- Slc27a1: (TS22, RNA in situ) PMID:14681479
- Tbc1d8: (TS26, RNA in situ)
- Fgfrl1: (TS20, RNA in situ) PMID:22432025
- Zfp583: (TS23, RNA in situ)
- Sox14: (TS23, RNA in situ)
- Cdh1: (TS22, immunohistochemistry) PMID:32562756; (TS22, RNA in situ) PMID:14681479
- Sel1l: (TS23, RNA in situ)
- 4930529C04Rik: (TS23, RNA in situ)
- Meis2: (TS22, RNA in situ) PMID:14681479
- Kif5b: (TS22, RNA in situ) PMID:14681479
- Maml3: (TS23, RNA in situ)
- Crlf1: (TS24, RNA in situ) PMID:15683542
- Tead4 (TEA domain family member 4): (TS23, RNA in situ)
- Rnf41: (TS23, RNA in situ)
- Baz2a: (TS23, RNA in situ)
- 2610021A01Rik: (TS23, RNA in situ)
- Barx1: (TS23, RNA in situ)
- Psat1: (TS22, RNA in situ) PMID:14681479
- Bgn: (TS20, RNA in situ)
- Pikfyve: (TS23, RNA in situ)
- Irf8: (TS23, RNA in situ)
- Rffl: (TS23, RNA in situ)
- Wnt11 (WNT family member 11): (TS24, RNA in situ) PMID:8951078; (TS22, RNA in situ) PMID:8951078; 1 more
- Ikzf3 (IKAROS family zinc finger 3): (TS23, RNA in situ)
- Pdk1: (TS22, RNA in situ) PMID:14681479
- Rarres2: (TS23, RNA in situ)
- Crip3: (TS23, RNA in situ)
- Txnip (thioredoxin interacting protein): (TS22, RNA in situ) PMID:14681479
- Phf23: (TS23, RNA in situ)
- Duxbl1: (TS23, RNA in situ)
- Prom1: (TS20, immunohistochemistry) PMID:9356465
- Nr2f2: (TS23, RNA in situ)
- Pla2g7: (TS22, RNA in situ) PMID:14681479
- Bcl6: (TS23, RNA in situ)
- Myt1: (TS23, RNA in situ)
- Gulp1: (TS21, RNA in situ); (TS23, RNA in situ)
- Fgf11: (TS22, RNA in situ) PMID:14681479
- Glb1 (galactosidase, beta 1): (TS22, RNA in situ) PMID:14681479
- Hpgd: (TS23, RNA in situ)
- Stk25: (TS22, RNA in situ) PMID:14681479
- Pax1: (TS23, RNA in situ)
- Myf5: (TS23, RNA in situ)
- Sfrp1 (secreted frizzled-related protein 1): (TS20, RNA in situ) PMID:16545622; (TS23, RNA in situ) PMID:16545622

Structure: ureter
Identifier: EMAPA:17950
Parent terms: part of urinary system
Child terms with annotated genes: epithelial layer of ureter (31); ureteral mesenchyme (159); urothelium of ureter (149); adventitia of ureter (5); ureteral smooth muscle layer (85); lamina propria of ureter (5); ureteral vasculature (14); nerve of ureter (1); ureter interstitium (1)
